Transcription factor: CREB5 (cAMP responsive element binding protein 5)
Species: Homo sapiens
Database: ChEA3 tissue library, innate immunity
Content: genes co-expressed with the factor in samples of this tissue

Co-expressed genes (300):
ARMH4, DMPK, ADGRV1, MEX3B, DTNA, SLC6A15, KMT2A, HNRNPH3, RABGAP1, ZNF300, RBM24, CDR1, PLCB1, ARHGAP12, CC2D2A, SH3BGRL2, CCDC181, MATCAP2, KCNT2, LIN7A, SLC8A2, ESF1, SCN8A, NUCLEOLIN, HNRNPH1,
SAMD8, ATF7IP, TNRC6C, ATP1B2, KMT5B, CADM2, WDR19, FAM168B, ALS2, SCRN1, KIDINS220, RSF1, CCNG2, TNKS, ZDBF2, TMTC2, KRTAP5-2, ZMYM2, EPHB3, MTCL1, LCA5, WDR47, TRPC1, USP31, FAM184A,
AASS, PNN, LRCH2, NCKAP5, EPHA4, MAGI2, YES1, DNAH10, MBOAT2, ARRDC4, LRP6, EIF3A, FUBP3, SLC39A6, PCDHA11, TOX3, CMTM4, YLPM1, GUCY1A2, TCEAL7, JMY, EPHA5, RUFY3, KAT6A, IGF2BP2,
AKAP12, AXIN2, ELAVL3, TSC22D2, PXYLP1, GREB1L, GNL1, TTLL7, NSD3, PGM2L1, MLF1, AC019097.7, PREPL, KDM5B, FRMD3, ZIM2, ZNF711, PCDH17, IGF1R, PRKAA2, SMAD1, SMC3, CDC42BPA, PCDHA12, HSPA4L,
YAP1, PARD3, CDKN1B, LIPG, PPP1R3F, GOLGA8A, CDKL2, CECR2, GARRE1, FAT4, ERC1, TMEM200C, CAMK1D, LSM14A, GALNT13, IRS1, CHRNA7, WLS, TTBK2, HSPA12A, SUCO, EN2, PLEKHA5, DRC9, OGA,
LGR4, ALKBH5, RFX3, IRX5, SOCS7, PHIP, OLFM2, ODAD4, FSTL5, MYO5B, COL11A1, JAM3, ARGLU1, RSRC2, FAM171B, ST6GALNAC3, MIB1, ILDR2, PDE3A, ENAH, UBFD1, ARHGAP39, LRRC4C, ZNF558, SORBS1,
ANKRD50, MID1, PEG3, FREM2, CCDC112, PCDHA6, TVP23C-CDRT4, SERINC1, FBXO11, ATRX, AKAP9, ZNF322, FER, KAT6B, LIMCH1, LIFR, PIEZO2, DST, CFAP96, CLSTN1, NBEA, ZRANB1, KLF7, CEBPG, KCNJ4,
GAB1, PRICKLE2, GLI3, RIMS1, WNK3, DYNC1H1, KATNAL1, LRRTM2, PREX2, RORA, CTNNA3, CHST3, TRA2A, OTUD3, ZNF608, LRP1B, FGFR3, XXYLT1, RCBTB1, TMEM47, TP53BP1, PPIG, NCAM2, DZIP1, ARMCX4,
PPM1B, KCNC1, PRKCI, PTPN21, AMPH, BCL9, FAT3, NLRP1, TEAD1, AFDN, NCKAP1, BPTF, MMP16, FIGN, KAZN, ZNF292, DIP2C, TENM1, ZNF827, AMOT, GPR27, ACOT12, BOD1L1, ZNF532, UNC5D,
PCDH7, ZFHX4, GRIN2A, SOX8, GRB14, SPRY1, TJP1, ZNF536, RHBDL3, TP53INP1, NR3C2, YTHDC1, APC, PPFIA3, COL19A1, DNALI1, TSPYL4, NOL4, KTN1, CNTNAP2, TCEAL5, UBE3A, ID4, CELSR3, CFAP91,
CACHD1, NPTX2, PCDHB10, DYNC1LI2, WWTR1, FXR1, ABAT, MTX3, CNN3, GOLGA8B, GOLGA6L9, EPB41L4B, KLHL28, CA3, MAGI1, BICD1, TRIM45, LAMA2, IGSF3, KIAA1958, PHF21B, JAG1, PLEKHA8, TGFB2, IFT54,
B3GALNT1, MPDZ, FZD3, PPP1R9A, HNRNPDL, CFAP43, FAT1, COL5A2, LMTK2, LNX1, IFFO2, PAX3, AKT3, HRK, EPB41L5, SULT4A1, DLG5, SOX9, SYT16, KIF5A, GJC1, NF1, GSK3B, CFDP1, WNT3
